CD44 (Homo sapiens): relations recorded in MSigDB transcription factor motif sets

CD44 has its expression controlled by GTF2A1; GTF2A2; MAZ; MIF; MYB; NFE2; NFE2L2.